# Mesothelial cells in Spleen

Organism: Homo sapiens
Source: Enrichr library Descartes Cell Types and Tissue 2021
Set type: marker genes of a cell type
Resource: https://descartes.brotmanbaty.org/bbi/human-gene-expression-during-development/

Genes (220):
NEBL, ARHGAP44, ADAMTS5, LGALS3, KRT8, NREP, SEMA3C, SEMA3D, PPP2R2C, F3, CXADR, BMP4, HHIP, INMT, CBLN2, CEP170B, ADIRF, COL8A1, EPS8L1, NXPH2, PLAT, ZFP36, PROCR, ADGRL3, TNNT1,
KLF5, CCN3, PDZK1IP1, SPA17, TGFB3, AOX1, FLRT3, DNALI1, KRT5, ARFGEF3, C19orf33, PDPN, KLK11, JUNB, FABP4, GAS1, KRT18, PCP4, NPHS1, PATJ, SLPI, CLDN15, HAND2, NEK5, GRIN2A,
MTMR7, LRRN4, PLA2G2A, OLR1, KRT19, FGF18, SCNN1A, BMP3, MAFF, EZR, S100A10, CGN, ADAMTS8, CAPN6, FAM167A, COX6A1P2, MAF, ANXA1, CHRDL1, IL6, DUSP1, FAM186A, IGSF9, DSG2, TMC4,
ITGA3, CTXN1, SULF1, TNFSF9, GJA3, KRT7, TM4SF1, MUC16, FBXL8, CYSTM1, TPD52L1, KCNG1, FMN2, TUFT1, PPP1R15A, RRAD, FGF9, PPL, KCTD8, LRP2, EGR1, ATF3, CDH3, SGIP1, INSYN1,
LGI2, EFNB3, EVPL, MMP28, REC8, ITPKC, CRB2, HHIP-AS1, ADAMTSL4, GFPT2, CHRM2, C4orf51, CRIP1, CSDC2, TIMP1, GADD45A, PTGIS, STK31, NR2F1, WNT2B, CCDC39, PCDHA6, HAS1, ANKRD50, ZSCAN31,
FOXO6, CDON, REEP1, SLC34A2, ANO5, CDKN1A, LRRTM1, OGN, RSPO3, VAT1L, BNC1, ID4, CSRNP1, IER3, B3GALT2, SH3RF2, NAALADL1, PDGFRL, NDRG1, HSPB2, AHNAK2, ZXDA, CARNS1, OMD, MAL2,
GADL1, MGP, WNT5A, RGS16, ASPHD1, EPHB6, MCOLN3, VCF2, FAAH, MYRF, ELAVL2, SLC4A4, GLT8D2, BHLHE40, LINC00842, SPOCK2, RASSF7, LRRIQ1, SLC44A3, CGNL1, UPK3B, PPP1R3B, EGFL6, LHX9, SMPD3,
LINGO2, FZD7, NRG4, PRG4, NFASC, GLP2R, NPNT, GJA1, SGO2, CYP2J2, LAMA5, FOS, MMP24, ARSJ, FENDRR, EPPK1, ADAMTS15, GPNMB, PTPRQ, MSLN, SFRP2, KLK8, QRFPR, IQUB, RSPO1,
WWC1, CLIC3, TMEM151A, EPCIP, BNC2, SMTNL2, TGM1, PAPPA, CA11, HSPA1B, ILDR2, DSC3, SOCS3, SBSPON, FOXF1, CFAP210, ISL1, SACK1H, B3GALT1, EFEMP1
